Phenotype: abnormal temporal bone tympanic part morphology
Species: Mus musculus
Database: Mouse Genome Informatics, Mammalian Phenotype annotations of single-gene genotypes
Description: any structural anomaly of the curved plate of bone that is situated inferiorly to the squamous part and anteriorly to the mastoid part of the temporal bone; it surrounds the external auditory meatus, forming the anterior wall, floor and some of the posterior wall of the bony external acoustic meatus; its lateral border gives the attachment to the cartilaginous part of the external acoustic meatus; its anteroinferior surface forms the posterior boundary of the mandibular fossa
Identifier: MP:0030320
Synonyms: abnormal pars tympanica (os temporale) morphology; abnormal pars tympanica ossis temporalis morphology; abnormal tympanic bone morphology; abnormal tympanic plate morphology
Parent terms: is a abnormal temporal bone morphology

Genes whose perturbation gives this phenotype (5):
- Foxn3 (forkhead box N3): Foxn3<Gt(XE749)Byg>/Foxn3<Gt(XE749)Byg> PMID:20691664
- Nedd4 (neural precursor cell expressed, developmentally down-regulated 4): Nedd4<Gt(XA209)Byg>/Nedd4<Gt(XA209)Byg> PMID:24080509
- Hoxa2 (homeobox A2): Hoxa2<tm1Ipc>/Hoxa2<tm1Ipc> PMID:7903601
- Otx2 (orthodenticle homeobox 2): Otx2<tm1Sia>/Otx2<+> PMID:7590242
- Ccp110 (centriolar coiled coil protein 110): Ccp110<tm1.2Asw>/Ccp110<tm1.2Asw> PMID:26965371
